Organism: Drosophila melanogaster
Source: Alliance of Genome Resources disease annotations
Evidence codes: IEA electronic annotation

Associated genes (5):
- AstC-R2 (Allatostatin C receptor 2): implicated via orthology, IEA based on OPRK1 (Hsa), OPRM1 (Hsa); IEA based on OPRM1 (Hsa)
- phtm (phantom): implicated via orthology, IEA based on CYP2B6 (Hsa)
- Cyp18a1 (Cytochrome P450 18a1): implicated via orthology, IEA based on CYP2B6 (Hsa)
- Cyp305a1 (Cytochrome P450 305a1): implicated via orthology, IEA based on CYP2B6 (Hsa)
- Cyp303a1 (Cytochrome P450 303a1): implicated via orthology, IEA based on CYP2B6 (Hsa)

Disease: neonatal abstinence syndrome
A withdrawal disorder that is characterized by a group of problems that occur in a newborn who was exposed to addictive illegal or prescription drugs while in the mother's womb or postnatally following the discontinuance of drug treatment.
Identifier: DOID:9828
Synonyms: drug withdrawal syndrome in newborn; Neonatal Abstinence Syndromes; Neonatal Passive Addiction; Neonatal Passive Addictions; Neonatal Substance Withdrawal; Neonatal Substance Withdrawals
Parent terms: is a withdrawal disorder; is a syndrome; is a substance-related disorder; is a Infant, Newborn, Diseases
